# ZNF623 (zinc finger protein 623)

Organism: Homo sapiens
Source: ChEA3 tissue library, muscle
Content: genes co-expressed with the factor in samples of this tissue

Co-expressed genes (300):
SLC1A6, ATM, ZNF557, ZNF234, ZNF264, APELA, TRPM7, CPLANE1, AC005086.3, DMXL1, THADA, NBEAL1, ZBTB37, TOR1AIP2, TBCK, MYO9A, XIAP, NBAS, ANGEL2, HOOK3, DENND4C, AFG2A, CHD9, PIKFYVE, INVS,
PLA2G10, USP34, BIRC6, ZNF624, DDX6, VPS13B, AGO3, MON2, LGR6, VCPIP1, ICE2, MGA, ZNF621, SANBR, POLK, NPHP3, OTULIN, ZNF426, CDK13, VIRMA, ZNF417, SLC30A4, ZNF283, CEP192, ZBED6,
ZNF148, ZNF549, ZNF772, LRP6, FNIP1, ZNF543, VPS13C, APC, SPG11, BRWD1, ARFGEF1, CPSF2, SECISBP2L, ZNF236, SCAI, ZNF616, SETX, NPAT, VTI1A, SLC60A2, ZNF451, PHC3, RBSN, GDAP2, ZFP14,
STAG1, GPALPP1, KCTD18, MLH3, GPR137C, CDC42BPA, PTAR1, ERCC6L2, ZKSCAN1, SHPRH, ZNF354C, ZNF528, ZNF280D, RAB3GAP2, ATR, ZNF510, GAPVD1, PIK3C3, ZNF594, UBR5, ZNF225, LRIG2, HCFC2, MCM9, EFCAB12,
BTBD7, TBC1D24, ZNF548, ARHGEF12, TRIP11, PCNX4, FBXL20, MAP3K2, PHIP, MKLN1, WDR7, CEP97, ZNF780A, CENPC, ATG2B, BDP1, ZNF81, RAPGEF6, XRN1, ZNF559, FER, INPP5B, ZNF558, NEK4, ZBTB41,
ZNF573, LATS1, POMK, RP11-454F8.2, SPAG9, SMAD5, GPATCH2L, TNKS, S100PBP, MED13, NOL9, ZNF568, ZZZ3, SACS, SPICE1, SENP5, NF1, ZNF141, PTPN14, CEP350, TRIP12, FAM106A, SKIC3, BLTP1, MBD5,
ANKRD36, AP3B2, UBR1, KDM5A, ZNF674, INTS2, ZDHHC21, POFUT3, NOX5, SYNE1, PRDM5, ZNF555, ZNF85, ZNF805, CCDC144BP, INTS6, PUS7L, KBTBD6, SBF2, USP37, RNF169, SLC35F5, NBPF20, APPBP2, ZNF70,
TOGARAM1, TRIM4, WDFY3, GK5, ATRX, ZNF440, PPP6R3, ZNF615, ATAD2B, CTB-159G17.4, ABRAXAS1, MIGA1, ANKRD36C, ZNF736, ANKRD17, ZNF347, RP11-176H8.1, RELCH, MDN1, ZNF430, ZNF221, CCDC66, SMAD2, FAT4, VPS50,
ZFHX4, KIAA0825, CNOT6L, ZNF717, ZNF605, SLC33A1, CRLF3, PHF3, ICE1, PCDHGA6, TBC1D12, CHD6, KANSL1L, RLIM, DNM1P47, CARF, RUFY2, TYW5, ZBTB11, ATP7A, NSD1, RBMS3, ERBIN, ZNF765, ZBTB3,
PHACTR2, KLF12, ZNF292, USP9X, REV3L, DST, DNAI4, ELK4, ZNF8, ZNF268, RTTN, ZNF891, ALPK1, PLEKHM3, ZNF556, RP11-9J18.1, ZNF587, PDS5A, ZNF559-ZNF177, ICA1L, PDS5B, NBPF9, PEX13, CEP295, LONP2,
TRAPPC11, LMBRD2, ESCO1, ZNF407, ZNF570, UBXN7, ZNF460, ZNF37A, BAZ2B, RP11-162A12.3, TASOR, ZFYVE26, SYAP1, TAF1, IHO1, CACUL1, PURA, ZNF490, TCF4, UBN2, AQR, ATP6V0A2, ZNF841, ZNF546, MYCBP2,
TTC39B, TTLL7, GNE, CRYBG3, SENP6, PEX26, TPRXL, AKAP9, CEP57L1, VPS54, DNAJC13, ZNF660, ZNF250, SMAD4, RP11-124L9.1, ABCC9, POLI, NFIB, PDE12, ZBTB25, BTBD8, AVL9, TMEM106B, METTL8, GABPB2
